Gene list: tyrp1
Species: Homo sapiens
Database: Harmonizome dataset GeneRIF Biological Term Annotations
Description: tyrosinase-related protein 1. This gene encodes a melanosomal enzyme that belongs to the tyrosinase family and plays an important role in the melanin biosynthetic pathway. Defects in this gene are the cause of rufous oculocutaneous albinism and oculocutaneous albinism type III. [provided by RefSeq, Mar 2009] (NCBI Entrez Gene Database, 7306)
Set type: biological term
Association: gene-biological term associations from literature-supported statements describing functions of genes
Measurement: association by literature curation

Genes (14):
ASIP, BMP2, DCT, HPS5, INHBA, LGALS3, MC1R, MIR196A2, MITF, OCA2, SLC45A2, TGFB1, TYR, TYRP1
